# Short rib-polydactyly syndrome type 5

Organism: Homo sapiens
Source: Orphanet rare diseases and associated genes

A rare ciliopathy with major skeletal involvement characterized by short ribs, micromelia, limb bowing, polysyndactyly, absent ossification of the radii, tibiae and fibulae, as well as the bony elements of the hands and feet, and hypoplastic scapulae. Additional hallmarks of ciliopathic disease, such as laterality defects and cystic kidneys, have also been observed.

Associated genes (1):
- WDR35 (WD repeat domain 35): disease-causing germline mutation(s) (loss of function), PMID:17935248 PMID:21473986

Identifier: ORPHA:498497
Parent terms: is a Short rib-polydactyly syndrome
